# bone mineralization

Organism: Homo sapiens
Source: Harmonizome dataset GO Biological Process Annotations 2015
Set type: biological process

The deposition of hydroxyapatite, a form of calcium phosphate with the formula Ca10(PO4)6(OH)2, in bone tissue. (Gene Ontology, GO_0030282)

Genes (39):
ASGR2, GPC3, FGFR2, MMP13, DUOX2, FGFR3, LEP, MINPP1, SBDS, GPNMB, KLF10, RSPO2, ZBTB40, IGF1, ERCC2, PKDCC, LGR4, WNT11, PHEX, CLEC3B, PTN, TUFT1, BMP2, EIF2AK3, SBNO2,
ANO6, TCF7L2, ALOX15, AXIN2, ASPN, PTGS2, PTH1R, MTSS1, IFITM5, FBXL15, PHOSPHO1, CYP27B1, CER1, BGLAP

Link: http://amigo.geneontology.org/amigo/term/GO:0030282
